microRNA set: minus-end-directed microtubule motor activity (GO:0008569)
Species: Mus musculus
Database: miEAA, GO Annotations indirect mature

microRNAs (2):
mmu-let-7b-5p mmu-miR-181a-5p
